Transcription factor: ZNF518A (zinc finger protein 518A)
Species: Homo sapiens
Database: ChEA3 tissue library, adipose
Content: genes co-expressed with the factor in samples of this tissue

Co-expressed genes (300):
UBE2Q2P1, RP1-283E3.4, PDZK1, RP11-295P9.13, CASP8AP2, EPB41L5, ST7, SETMAR, GUCY2C, CHRNB2, AC007875.2, HLA-L, CTTNBP2NL, ZNF267, PRSS51, EIF4ENIF1, AF011889.5, FAM91A1, OR2C3, ZNF550, BP-2171C21.2, RP11-23J9.7, CD99P1, OR2A1, LRRC7,
BMS1P4, KIF27, RP11-848G14.2, ZFP90, MS4A15, RP11-119J18.1, CDH9, RP11-508N22.9, RP11-119D9.4, ANOS2P, ANTXRLP1, CEP164P1, ACSM4, CCDC196, AC016582.2, TAOK1, RNASE7, ENPP7P1, RP11-403I13.4, TRGV1, SPDYE18, PFN1P4, AC004381.8, YTHDF3, AC009120.3,
CTD-2104P17.1, PPP1R2, RP11-506K19.1, AGAP13P, GOLGA8M, CTD-2313N18.7, RP11-382B18.5, BMS1P3, BMS1P2, HSFY2, OR52H2P, RP11-113C12.4, CLCA4, SIGLEC22P, GPR79P, RP11-433C9.3, CYP4A27P, CFAP47, CPSF1P1, CTD-2285G11.1, CALCB, RPS10P14, RP11-303G3.6, RP11-885B4.2, SERPINA15P,
SPINK7, RPL23AP64, NBPF5P, OR6F1, RP11-84A14.6, RP11-403I13.9, CTC-295J13.3, SCAMP1, SUGT1P3, CYP4A26P, KIZ, AC129778.2, COX7BP2, RP11-6B6.3, XXBAC-BPG181B23.6, BMS1P22, GRM5, RP11-506B6.7, RP11-402G3.3, UBE2L2, RP11-157F24.1, LILRA4, UGT2B17, ARSLP1, DEFB109B,
RP11-369J21.13, C3orf85, DEFB109A, SLC39A12, DPPA2P4, ANKRD62P1, BMS1P17, RP11-672F9.1, CEACAM20, RP11-157L3.6, PTP4A1P6, ADAM20P1, MRPL35P3, ZNF705EP, ALPI, LGALS9DP, RPL23AP11, AP005242.1, AC007272.3, INHCAP, RP11-586K12.13, RP11-15B24.3, PPP1R2P1, FAM25A, PARP4P3,
BRINP3, RP11-343C2.7, RP11-392E22.5, ZP3RP, RP13-210D15.9, RP11-213G2.1, ENPP7P3, HCG22, AF001550.9, CTNNA2, AC007283.4, GLUD1P6, EEF1DP7, CLVS2, CPLX3, CTD-2207L17.1, RP11-613H2.1, RPL23AP34, TPTE2P5, ZNF705A, TRGV3, GLUD1P2, MGAM2, RP11-402G3.5, SI,
CR848007.2, RP13-210D15.4, RP11-741G21.1, OR8T1P, RP11-474N8.9, ENPP7P4, TRGV2, RP11-330M2.4, RP11-77K12.5, NKAPP1, RFPL2, RAB40AL, FAM3D, RP11-686G8.1, RP11-404P21.9, CTD-2666L21.1, RP11-605P22.1, RP5-937E21.8, XX-FW81066F1.2, KCNJ13, PGBD4P3, SERTM2, PFN1P3, RP11-815J4.6, RP3-465N24.5,
LINC00674, SEPTIN14P19, KRT18P7, RP13-33H18.1, CALML3, KRT18P60, AC000095.12, RSU1P2, RP11-454P7.3, HNRNPA1P7, KRTAP5-2, PFN1P6, HMGN2P27, ANKRD18CP, UBE2Q2P6, RP4-533D7.3, PCBP2, RP11-141C7.2, CHRM1, CTD-2547E10.6, CCDC175, RPS21P4, IFITM4P, HMGN2P35, RPL13P6,
GLYCAM1, RP11-553K23.2, RP11-123K3.4, AC144568.4, TRGV4, APOA4, TRIM31, CCDC150P1, RP11-697N18.3, C2orf92, MRPL42P4, RP11-403P17.5, DUXAP8, PARGP1, TAS2R12P, ZCCHC12, LCT, HMGN2P38, RP11-346M5.1, RFPL1, KRT18P12, ACMSD, RP1-37E16.12, RPL7P42, LRRC37BP1,
SLC71A3P, AC092835.2, CAPN3, FAM91A3P, FAM187B2P, WEE2, RP11-848P1.9, ANKRD20A1, PTMAP4, UBXN8, RP11-248C1.3, RP11-401E9.3, CTXN2, RP11-184J23.2, RP11-64D22.5, DEFA6, OR2A4, RP11-193F5.4, SPTLC1P1, RP11-353N4.5, SERTAD4BP, DASS-23B5.1, FSTL5, FAM25BP, RNY4P13,
RP11-23J9.6, AC025263.3, MBL3P, CKS1BP7, ENPP7P2, OR3A3, RP13-228J13.10, NUS1P2, AC130709.1, AC096579.13, RP11-343C2.9, SLC17A6, AKR1C8, ERLEC1P1, ZNF839P1, DEFB131A, RP11-100G15.12, KCNJ4, AC005779.2, OR2A42, HCG27, RP3-391O22.3, RP4-614O4.11, RPL23AP51, TRIM26BP,
PTCHD3P1, PPP1R2P2, FAM238A, DEFB109D, RP11-1223D19.2, KCNK4, PDE4DIPP4, GIMD1, ANKRD18A, RP11-407P15.1, ACSM5P1, R3HDML, CYP4F25P, DDN, TMEM238L, RNASE2, CA7, ALG1L2, OR51B5, CIMIP6, RP11-262H14.11, AC073464.7, AC010547.9, CSPG4P5, VPS11
